# LINC00521

Organism: Homo sapiens
Source: miEAA, NPInter precursor

microRNAs (4):
- hsa-mir-191
- hsa-mir-30c-1
- hsa-mir-122
- hsa-mir-222
